# DAPHNETIN

Organism: Homo sapiens
Source: Harmonizome dataset DGIdb Drug Targets 2026
Set type: drug
Association: protein-drug associations by data aggregation and curation
Measurement: association by data aggregation

Genes (9):
HSPA5, ALOX15, APEX1, POLB, FEN1, POLI, POLK, KDM4E, EHMT2

Link: https://dgidb.org/results?searchType=drug&searchTerms=DAPHNETIN
